# PMC9745174-Table 3.xlsx-GSE8157-turquoise-ZBTB38 ZBTB38

Organism: Homo sapiens
Source: Enrichr library Rummagene transcription factors
Set type: gene sets mined from supplementary tables of open-access papers
Resource: https://rummagene.com/

Genes (174):
CAMK1G EIF4G1 TLR7 IFNA13 TMEM208 AQP5 MAPK7 PARL PIK3R2 ALPI RNF166 KISS1 CLDN2 SEC24C ALPP INSRR BAD KRT84 FOXM1 YES1 SLC1A1 DLC1 RIPK2 MST1 NPAS2
NCAPD3 KAT5 IL6 KLHL4 CDC37 ATP6V1C2 MST1L HRAS PPP1R15A SNF8 RIPK3 IFNA4 HTRA2 CAMSAP2 GAPDHS STBD1 TP73 FIS1 PRKCD AP2M1 IFNA5 P4HB BSG PRMT1 IFNA2
TECPR1 WDR24 RAB5C NKX2-3 LAMTOR2 TBC1D5 RPL15 PHF23 CASP1 SIRT4 IFNA17 NDRG2 COL1A1 KCNIP1 POC1A PPP2R2B RAB24 HDAC8 DAXX IFNA6 LDLR TSPO ATP6V0A1 PPP4C SH3GLB2
IGF1R EPHA3 PKN3 PDE10A MYO6 CX3CL1 VPS18 IFNA7 KDELR2 WRN KEAP1 PNPLA5 TRPA1 PRKN FGFR3 FGF21 TLR4 SIDT2 CLN3 QSOX1 ALPG PARD3 STING1 SNX1 PKLR
IL36G PPP2R2C MAD1L1 SESN2 GFAP SLC1A5 PLK1 EPHA1 SLC5A5 ABL2 NFKBIB KRT18 CHMP4C SLC7A9 SPATA31E1 PEX14 MVB12A PPP2R1A IFNA10 HIF1AN PIK3R4 CDKL5 AP2A2 ATG101 PPP2R2D
PTPA EXOC3L1 AP3B2 ATP6V0D1 IFNA8 SPINK1 USP36 TLR2 ERN1 CAPN8 ARHGAP10 IFNA16 PRKCE EPAS1 TRAPPC8 FKBP8 ITPR3 SLC29A1 RRAGC SHC4 MLST8 IFNA1 TOLLIP RNASEL PPP1CA
RAD51 SLC7A11 ERBB3 PMAIP1 DEPDC5 KLHL18 PEX3 ANKRD44 CAPN13 CD44 FGFR2 MARK4 STAT3 HCRT IRF3 SLC1A7 IFNA14 IFNA21 NLRP14 APAF1 PLCG1 AP3M2 SLC7A8 IFT88

Study: PMC9745174, GSE8157
